Gene list: collagen-containing extracellular matrix
Species: Homo sapiens
Database: Harmonizome dataset GO Cellular Component Annotations 2023
Link: http://amigo.geneontology.org/amigo/term/GO:0062023
Set type: cellular component
Association: gene-cellular component associations from curated gene annotations
Measurement: association by literature curation

Genes (374):
A1BG, A2M, ABI3BP, ACAN, ACHE, ADAM11, ADAM19, ADAMDEC1, ADAMTS1, ADAMTS10, ADAMTS20, ADAMTS3, ADAMTS4, ADAMTS8, ADAMTS9, ADAMTSL4, ADIPOQ, AEBP1, AGRN, AGT, AHSG, AMBP, AMELX, AMELY, AMTN,
ANG, ANGPT1, ANGPT2, ANGPT4, ANGPTL1, ANGPTL2, ANGPTL3, ANGPTL4, ANGPTL5, ANGPTL6, ANGPTL7, ANXA1, ANXA11, ANXA2, ANXA4, ANXA5, ANXA6, ANXA7, ANXA8, APCS, APLP1, APOA1, APOA4, APOC3, APOE,
APOH, ASPN, AZGP1, BCAT2, BGN, C17orf58, C1QA, C1QB, C1QC, CASK, CBLN1, CBLN4, CCDC80, CCN2, CCNA2, CD151, CDH13, CDH2, CDON, CFP, CHADL, CILP, CLC, CLEC14A, CLEC3B,
CLU, CMA1, CNTN1, COCH, COL10A1, COL11A1, COL11A2, COL12A1, COL13A1, COL14A1, COL15A1, COL16A1, COL17A1, COL18A1, COL19A1, COL1A1, COL1A2, COL20A1, COL21A1, COL23A1, COL24A1, COL25A1, COL26A1, COL27A1, COL28A1,
COL2A1, COL3A1, COL4A1, COL4A2, COL4A3, COL4A4, COL4A5, COL4A6, COL5A1, COL5A2, COL5A3, COL6A1, COL6A2, COL6A3, COL6A5, COL6A6, COL7A1, COL8A1, COL8A2, COL9A1, COL9A2, COL9A3, COLQ, COMP, CPA3,
CRELD1, CSPG4, CSTB, CTHRC1, CTSB, CTSC, CTSD, CTSF, CTSG, CTSH, CTSL, CTSS, CTSZ, CXCL12, DAG1, DCN, DEFA1, DPT, DST, ECM1, EDIL3, EFEMP1, EFEMP2, EGFL7, ELANE,
ELN, EMILIN1, EMILIN2, ERBIN, F12, F13A1, F2, F7, F9, FBLN1, FBLN2, FBLN5, FBN1, FBN2, FCN1, FCN2, FCN3, FGA, FGB, FGF10, FGFBP3, FGFR1, FGFR2, FGG, FGL1,
FGL2, FIBCD1, FMOD, FN1, FRAS1, FREM1, FREM2, FREM3, GDF10, GDF15, GH1, GPC1, GREM1, HAPLN1, HDGF, HMCN1, HMCN2, HNRNPM, HPX, HRNR, HSP90B1, HSPG2, HTRA1, ICAM1, IFNA2,
IGFBP7, IGFBPL1, IL7, INHBE, ITIH1, ITIH2, ITIH4, ITIH5, KAZALD1, KNG1, KRT1, L1CAM, LAMA1, LAMA2, LAMA3, LAMA4, LAMA5, LAMB1, LAMB2, LAMB3, LAMC1, LAMC2, LEFTY2, LGALS1, LGALS3,
LGALS3BP, LGALS4, LGALS9, LMAN1, LMAN1L, LOX, LOXL1, LOXL2, LOXL3, LOXL4, LRRC15, LTBP1, LTBP2, LTBP4, LUM, MATN1, MATN2, MATN3, MATN4, MDK, MFAP2, MFAP4, MFAP5, MFGE8, MGP,
MMP2, MMP23B, MMP28, MMP8, MMP9, MMRN1, MMRN2, MST1, MUC17, MUC2, MXRA5, MXRA7, MYOC, NCAM1, NDP, NID1, NID2, NPNT, NPPA, NRG1, OGN, ORM1, ORM2, P3H1, P3H2,
PCOLCE, PCSK6, PDGFB, PF4, PKM, PLAT, PLG, PLSCR1, PODN, POSTN, PRELP, PRG2, PRG3, PRG4, PRSS1, PRTN3, PSAP, PXDN, PZP, RARRES2, S100A10, S100A4, S100A6, S100A7, S100A8,
S100A9, SBSPON, SDC2, SDC3, SEMA3B, SEMA7A, SERPINA1, SERPINA3, SERPINA5, SERPINB1, SERPINB12, SERPINB6, SERPINB8, SERPINB9, SERPINC1, SERPINE1, SERPINE2, SERPINF1, SERPINF2, SERPING1, SERPINH1, SFRP1, SFRP2, SHH, SLPI,
SMOC1, SMOC2, SOD3, SOST, SPARC, SPON1, SPP2, SRPX, SRPX2, SSC5D, SULF1, TGFB1, TGFB1I1, TGFB2, TGFB3, TGFBI, TGM2, TGM4, THBS1, THBS2, THBS3, THBS4, THSD4, TIMP2, TIMP3,
TINAG, TINAGL1, TNC, TNN, TNR, TNXB, TPSAB1, USH2A, VCAN, VIT, VTN, VWA1, VWA2, VWF, WNT2, WNT2B, WNT5A, WNT5B, WNT8A, ZG16, ZP1, ZP2, ZP3, ZP4
